TORC1 signaling
Dictyostelium discoideum, Gene Ontology annotations

A series of intracellular molecular signals mediated by TORC1; TOR (target of rapamycin) in complex with at least Raptor (regulatory-associated protein of TOR), or orthologs of, and other signaling components.

Identifier: GO:0038202
Synonyms: TORC1 signal transduction
Parent terms: is a TOR signaling
Aspect: biological process
Evidence codes: IBA biological aspect of ancestor

Genes annotated directly (2):
- smg1 (PIKK family protein kinase): involved in, IBA
- tor (FRAP subfamily protein kinase): involved in, IBA
